NR3C1 (nuclear receptor subfamily 3 group C member 1) (part 4 of 5)
Homo sapiens, TFLink, small- and large-scale evidence

Targets, continued:
PGC, PGCKA1, PGD, PGF, PGGHG, PGGT1B, PGK1, PGLS, PGLYRP2, PGLYRP3, PGM1, PGM2, PGM2L1, PGM3, PGM5, PGP, PGPEP1, PGR, PGRMC1, PGRMC2, PGS1, PHACTR1, PHACTR2, PHACTR3, PHACTR4,
PHAF1, PHAX, PHB1, PHB2, PHC1, PHC2, PHC3, PHETA1, PHETA2, PHEX, PHF1, PHF10, PHF11, PHF12, PHF13, PHF14, PHF19, PHF2, PHF20, PHF20L1, PHF21A, PHF21B, PHF23, PHF24, PHF3,
PHF5A, PHF6, PHF7, PHF8, PHGDH, PHGR1, PHIP, PHKA1, PHKA2, PHKB, PHKG1, PHKG2, PHLDA1, PHLDA2, PHLDA3, PHLDB1, PHLDB2, PHLDB3, PHLPP1, PHLPP2, PHOSPHO1, PHOSPHO2, PHOX2A, PHOX2B, PHPT1,
PHRF1, PHTF1, PHTF2, PHYH, PHYHD1, PHYHIP, PHYHIPL, PHYKPL, PI16, PI3, PI4K2A, PI4K2B, PI4KA, PI4KB, PIANP, PIAS1, PIAS2, PIAS3, PIAS4, PIBF1, PICALM, PICK1, PID1, PIDD1, PIERCE1,
PIERCE2, PIEZO1, PIEZO2, PIF1, PIGA, PIGB, PIGBOS1, PIGC, PIGF, PIGG, PIGH, PIGK, PIGL, PIGM, PIGN, PIGO, PIGP, PIGQ, PIGR, PIGS, PIGT, PIGU, PIGV, PIGW, PIGX,
PIGY, PIGZ, PIH1D1, PIH1D2, PIK3AP1, PIK3C2A, PIK3C2B, PIK3C2G, PIK3C3, PIK3CA, PIK3CB, PIK3CD, PIK3CG, PIK3IP1, PIK3R1, PIK3R2, PIK3R3, PIK3R4, PIK3R5, PIK3R6, PIKFYVE, PILRA, PILRB, PIM1, PIM2,
PIM3, PIMREG, PIN1, PIN4, PINK1, PINLYP, PINX1, PIP, PIP4K2A, PIP4K2B, PIP4K2C, PIP4P1, PIP4P2, PIP5K1A, PIP5K1B, PIP5K1C, PIP5KL1, PIPOX, PIR, PISD, PITHD1, PITPNA, PITPNB, PITPNC1, PITPNM1,
PITPNM2, PITPNM3, PITRM1, PITX1, PITX2, PITX3, PIWIL2, PIWIL4, PJA1, PJA2, PJVK, PKD1, PKD1L2, PKD1L3, PKD2, PKD2L2, PKDCC, PKDREJ, PKHD1L1, PKIA, PKIB, PKIG, PKM, PKMYT1, PKN1,
PKN2, PKN3, PKNOX1, PKNOX2, PKP1, PKP2, PKP3, PKP4, PLA2G12A, PLA2G12B, PLA2G15, PLA2G1B, PLA2G2A, PLA2G2F, PLA2G3, PLA2G4A, PLA2G4B, PLA2G4C, PLA2G4D, PLA2G4E, PLA2G4F, PLA2G5, PLA2G6, PLA2G7, PLA2R1,
PLAA, PLAAT1, PLAAT2, PLAAT3, PLAAT4, PLAAT5, PLAC1, PLAC8, PLAC8L1, PLAC9, PLAG1, PLAGL1, PLAGL2, PLAT, PLAU, PLAUR, PLB1, PLBD1, PLBD2, PLCB1, PLCB2, PLCB3, PLCB4, PLCD1, PLCD3,
PLCD4, PLCE1, PLCG1, PLCG2, PLCH1, PLCL1, PLCL2, PLCXD1, PLCXD2, PLCXD3, PLCZ1, PLD1, PLD2, PLD3, PLD4, PLD5, PLD6, PLEC, PLEK, PLEK2, PLEKHA1, PLEKHA2, PLEKHA3, PLEKHA4, PLEKHA5,
PLEKHA6, PLEKHA7, PLEKHA8, PLEKHB1, PLEKHB2, PLEKHD1, PLEKHF1, PLEKHF2, PLEKHG1, PLEKHG2, PLEKHG3, PLEKHG4, PLEKHG4B, PLEKHG5, PLEKHG6, PLEKHG7, PLEKHH1, PLEKHH2, PLEKHH3, PLEKHJ1, PLEKHM1, PLEKHM2, PLEKHM3, PLEKHN1, PLEKHO1,
PLEKHO2, PLEKHS1, PLGRKT, PLIN1, PLIN2, PLIN3, PLIN5, PLK1, PLK2, PLK3, PLK4, PLK5, PLLP, PLOD1, PLOD2, PLOD3, PLP1, PLP2, PLPBP, PLPP1, PLPP2, PLPP3, PLPP4, PLPP5, PLPP6,
PLPP7, PLPPR1, PLPPR2, PLPPR5, PLRG1, PLS1, PLS3, PLSCR1, PLSCR2, PLSCR3, PLSCR4, PLTP, PLXDC1, PLXDC2, PLXNA1, PLXNA2, PLXNA3, PLXNA4, PLXNB1, PLXNB2, PLXNB3, PLXNC1, PLXND1, PM20D2, PMAIP1,
PMCH, PMEL, PMEPA1, PMF1, PML, PMM1, PMM2, PMP22, PMPCA, PMPCB, PMS1, PMS2, PMVK, PNCK, PNISR, PNKD, PNKP, PNLIPRP1, PNLIPRP2, PNLIPRP3, PNMA1, PNMA2, PNMA3, PNMA8A, PNMT,
PNN, PNO1, PNOC, PNP, PNPLA1, PNPLA2, PNPLA3, PNPLA4, PNPLA5, PNPLA6, PNPLA7, PNPLA8, PNPO, PNPT1, PNRC1, PNRC2, POC1A, POC1B, POC1B-GALNT4, POC5, PODN, PODNL1, PODXL, PODXL2, POF1B,
POFUT1, POFUT2, POFUT3, POFUT4, POGK, POGLUT1, POGLUT2, POGLUT3, POGZ, POLA1, POLA2, POLB, POLD1, POLD2, POLD3, POLD4, POLDIP2, POLDIP3, POLE, POLE2, POLE3, POLE4, POLG, POLG2, POLH,
POLI, POLK, POLL, POLM, POLN, POLQ, POLR1A, POLR1B, POLR1C, POLR1D, POLR1E, POLR1F, POLR1G, POLR1H, POLR2A, POLR2B, POLR2C, POLR2D, POLR2E, POLR2F, POLR2G, POLR2H, POLR2I, POLR2J2, POLR2J3,
POLR2K, POLR2L, POLR2M, POLR3A, POLR3B, POLR3C, POLR3D, POLR3E, POLR3F, POLR3G, POLR3GL, POLR3H, POLR3K, POLRMT, POM121, POM121C, POM121L2, POMGNT1, POMK, POMP, POMT1, POMT2, POMZP3, PON1, PON2,
PON3, POP1, POP4, POP5, POP7, POPDC1, POPDC2, POPDC3, POR, PORCN, POSTN, POT1, POTEF, POU2AF1, POU2AF2, POU2F1, POU2F2, POU2F3, POU3F1, POU3F2, POU3F3, POU4F1, POU4F2, POU5F1B, POU6F1,
POU6F2, PPA1, PPA2, PPAN, PPARA, PPARD, PPARG, PPARGC1A, PPARGC1B, PPAT, PPCDC, PPCS, PPDPF, PPDPFL, PPEF1, PPEF2, PPFIA1, PPFIA2, PPFIA3, PPFIA4, PPFIBP1, PPFIBP2, PPHLN1, PPIA, PPIB,
PPIC, PPID, PPIE, PPIF, PPIG, PPIH, PPIL1, PPIL2, PPIL3, PPIL4, PPIL6, PPIP5K2, PPL, PPM1A, PPM1B, PPM1D, PPM1E, PPM1F, PPM1G, PPM1H, PPM1J, PPM1K, PPM1L, PPM1M, PPM1N,
PPME1, PPOX, PPP1CA, PPP1CB, PPP1CC, PPP1R10, PPP1R11, PPP1R12A, PPP1R12B, PPP1R12C, PPP1R13B, PPP1R13L, PPP1R14A, PPP1R14B, PPP1R14C, PPP1R15A, PPP1R15B, PPP1R16A, PPP1R16B, PPP1R17, PPP1R18, PPP1R1A, PPP1R1B, PPP1R1C, PPP1R2,
PPP1R21, PPP1R26, PPP1R35, PPP1R37, PPP1R3A, PPP1R3B, PPP1R3C, PPP1R3D, PPP1R3E, PPP1R3F, PPP1R3G, PPP1R42, PPP1R7, PPP1R8, PPP1R9A, PPP1R9B, PPP2CA, PPP2CB, PPP2R1A, PPP2R1B, PPP2R2A, PPP2R2B, PPP2R2C, PPP2R2D, PPP2R3A,
PPP2R3B, PPP2R3C, PPP2R5A, PPP2R5B, PPP2R5C, PPP2R5D, PPP2R5E, PPP3CA, PPP3CB, PPP3CC, PPP3R1, PPP4C, PPP4R1, PPP4R2, PPP4R3A, PPP4R3B, PPP4R4, PPP5C, PPP5D1P, PPP6C, PPP6R1, PPP6R2, PPP6R3, PPRC1, PPT1,
PPT2, PPTC7, PPWD1, PPY, PQBP1, PRAC1, PRAC2, PRADC1, PRAF2, PRAG1, PRAME, PRC1, PRCC, PRCD, PRCP, PRDM1, PRDM10, PRDM11, PRDM15, PRDM16, PRDM2, PRDM4, PRDM5, PRDM6, PRDM7,
PRDM8, PRDM9, PRDX1, PRDX2, PRDX3, PRDX4, PRDX5, PRDX6, PREB, PRELID1, PRELID2, PRELID3A, PRELID3B, PRELP, PREP, PREPL, PREX1, PREX2, PRG2, PRG4, PRH1, PRICKLE1, PRICKLE2, PRICKLE3, PRICKLE4,
PRIM1, PRIM2, PRIMA1, PRIMPOL, PRKAA1, PRKAA2, PRKAB1, PRKAB2, PRKACA, PRKACB, PRKACG, PRKAG1, PRKAG2, PRKAG3, PRKAR1A, PRKAR1B, PRKAR2A, PRKAR2B, PRKCA, PRKCB, PRKCD, PRKCE, PRKCG, PRKCH, PRKCI,
PRKCQ, PRKCSH, PRKCZ, PRKD1, PRKD2, PRKD3, PRKDC, PRKG1, PRKG2, PRKN, PRKRA, PRKRIP1, PRKX, PRLH, PRLR, PRM1, PRM2, PRM3, PRMT1, PRMT2, PRMT2IP, PRMT3, PRMT5, PRMT6, PRMT7,
PRMT8, PRMT9, PRND, PRNP, PRNT, PROC, PROCA1, PROCR, PROK1, PROK2, PROKR1, PROM2, PROP1, PRORP, PROS1, PROSER1, PROSER2, PROSER3, PROX1, PROZ, PRP4K, PRPF18, PRPF19, PRPF3, PRPF31,
PRPF38A, PRPF38B, PRPF39, PRPF4, PRPF40A, PRPF40B, PRPF6, PRPF8, PRPH, PRPS1, PRPS2, PRPSAP1, PRPSAP2, PRR11, PRR12, PRR13, PRR14, PRR14L, PRR15, PRR15L, PRR16, PRR18, PRR19, PRR25, PRR29,
PRR3, PRR34, PRR35, PRR36, PRR4, PRR5, PRR5-ARHGAP8, PRR5L, PRR7, PRRC1, PRRC2A, PRRC2B, PRRC2C, PRRG1, PRRG2, PRRG3, PRRG4, PRRT1, PRRT1B, PRRT2, PRRT3, PRRT4, PRRX1, PRRX2, PRSS1,
PRSS12, PRSS16, PRSS2, PRSS21, PRSS22, PRSS23, PRSS27, PRSS35, PRSS46P, PRSS50, PRSS51, PRTFDC1, PRTG, PRUNE1, PRUNE2, PRXL2A, PRXL2B, PRXL2C, PSAP, PSAPL1, PSAT1, PSCA, PSD, PSD2, PSD3,
PSD4, PSEN1, PSEN2, PSENEN, PSG4, PSG5, PSG7, PSIP1, PSKH1, PSKH2, PSMA1, PSMA2, PSMA3, PSMA4, PSMA5, PSMA6, PSMA7, PSMA8, PSMB1, PSMB10, PSMB2, PSMB3, PSMB4, PSMB5, PSMB6,
PSMB7, PSMB8, PSMB9, PSMC1, PSMC2, PSMC3, PSMC3IP, PSMC4, PSMC5, PSMC6, PSMD1, PSMD10, PSMD11, PSMD12, PSMD13, PSMD14, PSMD2, PSMD3, PSMD4, PSMD5, PSMD6, PSMD7, PSMD8, PSMD9, PSME1,
PSME2, PSME3, PSME3IP1, PSME4, PSMF1, PSMG1, PSMG2, PSMG3, PSMG4, PSORS1C1, PSORS1C2, PSPC1, PSPH, PSRC1, PSTK, PSTPIP1, PSTPIP2, PTAFR, PTAR1, PTBP1, PTBP2, PTBP3, PTCD1, PTCD2, PTCD3,
PTCH1, PTCH2, PTCHD1, PTCRA, PTDSS1, PTDSS2, PTEN, PTER, PTGDR2, PTGDS, PTGER1, PTGER2, PTGER3, PTGER4, PTGES, PTGES2, PTGES3, PTGES3L, PTGFR, PTGFRN, PTGIR, PTGIS, PTGR1, PTGR2, PTGR3,
PTGS1, PTGS2, PTH, PTH1R, PTH2, PTH2R, PTHLH, PTK2, PTK2B, PTK6, PTK7, PTMA, PTMS, PTN, PTOV1, PTP4A1, PTP4A2, PTP4A3, PTPA, PTPDC1, PTPMT1, PTPN1, PTPN11, PTPN12, PTPN13,
PTPN14, PTPN18, PTPN2, PTPN21, PTPN22, PTPN23, PTPN3, PTPN4, PTPN6, PTPN7, PTPN9, PTPRA, PTPRB, PTPRC, PTPRD, PTPRE, PTPRF, PTPRG, PTPRH, PTPRJ, PTPRK, PTPRM, PTPRN, PTPRN2, PTPRO,
PTPRQ, PTPRR, PTPRS, PTPRU, PTPRZ1, PTRH1, PTRH2, PTRHD1, PTS, PTTG1, PTTG1IP, PTX3, PUDP, PUF60, PUM1, PUM2, PUM3, PURA, PURB, PURG, PUS1, PUS10, PUS3, PUS7, PUS7L,
PUSL1, PVR, PVRIG, PWP1, PWWP2A, PWWP2B, PWWP3A, PXDC1, PXDN, PXDNL, PXK, PXMP2, PXMP4, PXN, PXT1, PXYLP1, PYCR1, PYCR2, PYCR3, PYDC2, PYGB, PYGL, PYGM, PYGO1, PYGO2,
PYM1, PYROXD1, PYROXD2, PYURF, PYY, PZP, QARS1, QDPR, QKI, QNG1, QPCT, QPCTL, QRFP, QRICH1, QRICH2, QRSL1, QSER1, QSOX1, QSOX2, QTGAL, QTMAN, QTRT1, QTRT2, R3HCC1, R3HCC1L,
R3HDM1, R3HDM2, R3HDM4, R3HDML, RAB10, RAB11A, RAB11B, RAB11FIP1, RAB11FIP2, RAB11FIP3, RAB11FIP4, RAB11FIP5, RAB12, RAB13, RAB14, RAB15, RAB17, RAB18, RAB19, RAB1A, RAB1B, RAB20, RAB21, RAB22A, RAB23,
RAB24, RAB25, RAB26, RAB27A, RAB27B, RAB28, RAB29, RAB2A, RAB2B, RAB30, RAB31, RAB32, RAB33A, RAB33B, RAB34, RAB35, RAB36, RAB37, RAB38, RAB39A, RAB39B, RAB3A, RAB3B, RAB3C, RAB3D,
RAB3GAP1, RAB3GAP2, RAB3IL1, RAB3IP, RAB40A, RAB40B, RAB40C, RAB42, RAB43, RAB4A, RAB4B, RAB5A, RAB5B, RAB5C, RAB5IF, RAB6A, RAB6B, RAB6C, RAB7A, RAB7B, RAB8A, RAB8B, RAB9A, RAB9B, RABAC1,
RABEP1, RABEP2, RABEPK, RABGAP1, RABGAP1L, RABGEF1, RABGGTA, RABGGTB, RABIF, RABL2A, RABL2B, RABL3, RABL6, RAC1, RAC2, RAC3, RACGAP1, RACK1, RAD1, RAD17, RAD18, RAD21, RAD21L1, RAD23A, RAD23B,
RAD50, RAD51, RAD51AP1, RAD51AP2, RAD51B, RAD51C, RAD51D, RAD52, RAD54B, RAD54L, RAD54L2, RAD9A, RAD9B, RADIL, RADX, RAE1, RAET1E, RAET1G, RAET1L, RAF1, RAG1, RAG2, RAI1, RAI14, RAI2,
RALA, RALB, RALBP1, RALGAPA1, RALGAPA2, RALGAPB, RALGDS, RALGPS1, RALGPS2, RALY, RALYL, RAMAC, RAMP1, RAN, RANBP1, RANBP10, RANBP17, RANBP2, RANBP3, RANBP3L, RANBP6, RANBP9, RANGAP1, RANGRF, RAP1A,
RAP1B, RAP1GAP, RAP1GAP2, RAP1GDS1, RAP2A, RAP2B, RAP2C, RAPGEF1, RAPGEF2, RAPGEF3, RAPGEF4, RAPGEF5, RAPGEF6, RAPGEFL1, RAPH1, RARA, RARB, RARG, RARRES1, RARRES2, RARS1, RARS2, RASA1, RASA2, RASA3,
RASA4, RASA4B, RASAL1, RASAL2, RASD1, RASD2, RASEF, RASGEF1A, RASGEF1B, RASGEF1C, RASGRF1, RASGRF2, RASGRP1, RASGRP2, RASGRP3, RASGRP4, RASIP1, RASL10A, RASL10B, RASL11A, RASL11B, RASL12, RASSF1, RASSF10, RASSF2,
RASSF3, RASSF4, RASSF5, RASSF6, RASSF7, RASSF8, RASSF9, RAVER1, RAVER2, RAX2, RB1, RB1CC1, RBAK, RBAK-RBAKDN, RBBP4, RBBP5, RBBP6, RBBP7, RBBP8, RBBP8NL, RBBP9, RBCK1, RBFA, RBFOX2, RBFOX3,
RBIS, RBKS, RBL1, RBL2, RBM10, RBM12, RBM12B, RBM14, RBM15, RBM15B, RBM17, RBM18, RBM19, RBM20, RBM22, RBM23, RBM24, RBM25, RBM26, RBM27, RBM28, RBM3, RBM33, RBM34, RBM38,
RBM39, RBM4, RBM41, RBM42, RBM43, RBM44, RBM45, RBM47, RBM48, RBM4B, RBM5, RBM6, RBM7, RBM8A, RBMS1, RBMS2, RBMS3, RBMX, RBMX2, RBMXL1, RBP1, RBP2, RBP3, RBP4, RBP5,
RBPJ, RBPJL, RBPMS, RBPMS2, RBSN, RBX1, RC3H1, RC3H2, RCAN1, RCAN2, RCAN3, RCBTB1, RCBTB2, RCC1, RCC1L, RCC2, RCCD1, RCE1, RCHY1, RCL1, RCN1, RCN2, RCN3, RCOR1, RCOR2,
RCOR3, RCSD1, RCVRN, RDH10, RDH11, RDH13, RDH14, RDH5, RDM1, RDX, REC8, RECK, RECQL, RECQL4, RECQL5, REELD1, REEP1, REEP2, REEP3, REEP4, REEP5, REEP6, REG4, REL, RELA,
RELB, RELCH, RELL1, RELL2, RELN, RELT, REM1, REM2, REN, REP15, REPIN1, REPS1, REPS2, RER1, RERE, RERG, RERGL, RESF1, REST, RETNLB, RETREG1, RETREG2, RETREG3, RETSAT, REV1,
REV3L, REX1BD, REXO1, REXO2, REXO4, REXO5, RFC1, RFC2, RFC3, RFC4, RFC5, RFESD, RFFL, RFK, RFLNA, RFLNB, RFNG, RFPL2, RFT1, RFTN1, RFTN2, RFWD3, RFX1, RFX2, RFX3,
RFX4, RFX5, RFX7, RFX8, RFXANK, RFXAP, RGCC, RGL1, RGL2, RGL3, RGL4, RGMA, RGMB, RGP1, RGS1, RGS10, RGS11, RGS12, RGS14, RGS16, RGS17, RGS18, RGS19, RGS2, RGS20,
RGS22, RGS3, RGS4, RGS5, RGS6, RGS7, RGS7BP, RGS9, RGS9BP, RGSL1, RHAG, RHBDD1, RHBDD2, RHBDD3, RHBDF1, RHBDF2, RHBDL1, RHBDL2, RHBDL3, RHBG, RHCE, RHCG, RHEB, RHEBL1, RHEX,
RHNO1, RHOA, RHOB, RHOBTB1, RHOBTB2, RHOBTB3, RHOC, RHOD, RHOF, RHOG, RHOH, RHOJ, RHOQ, RHOT1, RHOT2, RHOU, RHOV, RHPN1, RHPN2, RIBC1, RIBC2, RIC1, RIC3, RIC8A, RIC8B,
RICTOR, RIDA, RIF1, RIGI, RIIAD1, RILP, RILPL1, RILPL2, RIMBP2, RIMKLA, RIMKLB, RIMOC1, RIMS1, RIMS2, RIMS3, RIN1, RIN2, RIN3, RING1, RINL, RINT1, RIOK1, RIOK2, RIOK3, RIOX1,
RIOX2, RIPK1, RIPK2, RIPK3, RIPK4, RIPOR1, RIPOR2, RIPOR3, RIT1, RITA1, RLBP1, RLF, RLIG1, RLIM, RLN1, RLN2, RLN3, RMC1, RMDN1, RMDN2, RMDN3, RMI1, RMI2, RMND1, RMND5A,
RMND5B, RMP64, RNASE11, RNASE12, RNASE13, RNASE2, RNASE3, RNASE4, RNASE6, RNASE7, RNASE9, RNASEH1, RNASEH2A, RNASEH2B, RNASEH2C, RNASEK, RNASEK-C17orf49, RNASEL, RNASET2, RND1, RND2, RND3, RNF10, RNF103, RNF11,
RNF111, RNF113A, RNF114, RNF115, RNF121, RNF122, RNF123, RNF125, RNF126, RNF128, RNF13, RNF130, RNF135, RNF138, RNF139, RNF14, RNF141, RNF144A, RNF144B, RNF145, RNF146, RNF149, RNF150, RNF151, RNF152,
RNF157, RNF166, RNF167, RNF168, RNF169, RNF17, RNF170, RNF175, RNF180, RNF181, RNF182, RNF185, RNF186, RNF187, RNF19A, RNF19B, RNF2, RNF20, RNF207, RNF208, RNF212, RNF212B, RNF213, RNF214, RNF215,
RNF216, RNF217, RNF220, RNF222, RNF223, RNF224, RNF225, RNF227, RNF24, RNF25, RNF26, RNF31, RNF32, RNF34, RNF38, RNF39, RNF4, RNF40, RNF41, RNF43, RNF44, RNF5, RNF6, RNF7, RNF8,
RNFT1, RNFT2, RNGTT, RNH1, RNLS, RNMT, RNPC3, RNPEP, RNPEPL1, RNPS1, RO60, ROBO1, ROBO3, ROBO4, ROCK1, ROCK2, ROGDI, ROM1, ROMO1, ROPN1, ROPN1B, ROPN1L, ROR1, ROR2, RORA,
RORB, RORC, ROS1, RP1, RP2, RP9, RPA1, RPA2, RPA3, RPA4, RPAIN, RPAP1, RPAP2, RPAP3, RPE, RPEL1, RPF1, RPF2, RPGR, RPGRIP1, RPGRIP1L, RPH3A, RPH3AL, RPIA, RPL10,
RPL10A, RPL11, RPL12, RPL13, RPL13A, RPL14, RPL15, RPL17, RPL17-C18orf32, RPL18, RPL18A, RPL19, RPL21, RPL22, RPL22L1, RPL23, RPL23A, RPL24, RPL26, RPL26L1, RPL27, RPL27A, RPL28, RPL29, RPL3,
RPL30, RPL31, RPL32, RPL34, RPL35, RPL35A, RPL36, RPL36A, RPL36A-HNRNPH2, RPL36AL, RPL37, RPL37A, RPL38, RPL39, RPL39L, RPL3L, RPL4, RPL41, RPL5, RPL6, RPL7, RPL7A, RPL7L1, RPL8, RPL9,
RPLP0, RPLP1, RPLP2, RPN1, RPN2, RPP14, RPP21, RPP25, RPP25L, RPP30, RPP38, RPP40, RPRD1A, RPRD1B, RPRD2, RPRM, RPRML, RPS10, RPS10-NUDT3, RPS11, RPS12, RPS13, RPS14, RPS15, RPS15A,
RPS16, RPS17, RPS18, RPS19, RPS19BP1, RPS2, RPS20, RPS21, RPS23, RPS24, RPS25, RPS26, RPS27, RPS27A, RPS27L, RPS28, RPS29, RPS3, RPS3A, RPS4X, RPS4Y1, RPS5, RPS6, RPS6KA1, RPS6KA2,
RPS6KA3, RPS6KA4, RPS6KA5, RPS6KA6, RPS6KB1, RPS6KB2, RPS6KC1, RPS6KL1, RPS7, RPS8, RPS9, RPSA, RPTOR, RPUSD1, RPUSD2, RPUSD3, RPUSD4, RRAD, RRAGA, RRAGB, RRAGC, RRAGD, RRAS, RRAS2, RRBP1,
RREB1, RRH, RRM1, RRM2, RRM2B, RRN3, RRP1, RRP12, RRP15, RRP1B, RRP36, RRP7A, RRP8, RRP9, RRS1, RSAD1, RSAD2, RSBN1, RSBN1L, RSF1, RSKR, RSL1D1, RSL24D1, RSPH1, RSPH14,
RSPH3, RSPH4A, RSPH6A, RSPH9, RSPO1, RSPO2, RSPO3, RSPRY1, RSRC1, RSRC2, RSRP1, RSU1, RTBDN, RTCA, RTCB, RTEL1, RTEL1-TNFRSF6B, RTF1, RTF2, RTKN, RTKN2, RTL10, RTL3, RTL5, RTL6,
RTL8A, RTL8B, RTL8C, RTL9, RTN2, RTN3, RTN4, RTN4IP1, RTN4R, RTN4RL1, RTN4RL2, RTP3, RTP4, RTRAF, RTTN, RUBCN, RUBCNL, RUFY1, RUFY2, RUFY3, RUMY1, RUMY2, RUNDC1, RUNDC3A, RUNDC3B,
RUNX1, RUNX1T1, RUNX2, RUNX3, RUSC1, RUSC2, RUSF1, RUVBL1, RUVBL2, RWDD1, RWDD2A, RWDD2B, RWDD3, RWDD4, RXFP1, RXFP3, RXFP4, RXRA, RXRB, RXYLT1, RYBP, RYK, RYR1, RYR2, RYR3,
S100A1, S100A10, S100A11, S100A12, S100A13, S100A14, S100A16, S100A2, S100A3, S100A4, S100A5, S100A6, S100A7A, S100A8, S100A9, S100B, S100G, S100P, S100PBP, S100Z, S1PR1, S1PR2, S1PR3, S1PR4, S1PR5,
SAA1, SAA2, SAA2-SAA4, SAAL1, SAC3D1, SACK1A, SACK1B, SACK1C, SACK1D, SACK1E, SACK1G, SACK1H, SACM1L, SACS, SAE1, SAFB, SAFB2, SAG, SALL1, SALL2, SALL4, SAMD10, SAMD11, SAMD12, SAMD13,
SAMD14, SAMD15, SAMD3, SAMD4A, SAMD4B, SAMD5, SAMD8, SAMD9, SAMHD1, SAMM50, SAMTOR, SANBR, SAP130, SAP18, SAP25, SAP30, SAP30BP, SAP30L, SAPCD2, SAR1A, SAR1B, SARAF, SARDH, SARM1, SARNP,
SARS1, SARS2, SART1, SART3, SASH1, SASH3, SASS6, SAT1, SAT2, SATB1, SATB2, SATL1, SAV1, SAXO1, SAXO2, SAXO4, SAXO5, SAXO6, SAYSD1, SBDS, SBF1, SBF2, SBK1, SBK2, SBK3,
SBNO1, SBNO2, SBSN, SBSPON, SC5D, SCAF1, SCAF11, SCAF4, SCAF8, SCAI, SCAMP1, SCAMP2, SCAMP3, SCAMP4, SCAMP5, SCAND1, SCAND3, SCAP, SCAPER, SCARA3, SCARA5, SCARB1, SCARB2, SCARF2, SCCPDH,
SCD, SCD5, SCEL, SCFD1, SCFD2, SCG2, SCG3, SCG5, SCGB1A1, SCGB1D1, SCGB1D2, SCGB2A1, SCGB2A2, SCGB2B2, SCGB3A2, SCGN, SCHIP1, SCIN, SCLT1, SCLY, SCMH1, SCML1, SCML2, SCML4, SCN1A,
SCN1B, SCN2A, SCN2B, SCN3A, SCN3B, SCN4A, SCN4B, SCN5A, SCN7A, SCN8A, SCN9A, SCNM1, SCNN1A, SCNN1B, SCNN1D, SCNN1G, SCO1, SCO2, SCOC, SCP2, SCPEP1, SCRG1, SCRIB, SCRN1, SCRN2,
SCRN3, SCRT1, SCRT2, SCTR, SCUBE1, SCUBE2, SCX, SCYGR1, SCYGR5, SCYL1, SCYL2, SCYL3, SDAD1, SDC1, SDC2, SDC3, SDC4, SDCBP, SDCBP2, SDCCAG8, SDE2, SDF2, SDF2L1, SDF4, SDHA,
SDHAF1, SDHAF2, SDHAF3, SDHAF4, SDHB, SDHC, SDHD, SDK1, SDK2, SDR16C5, SDR39U1, SDR42E1, SDR42E2, SDS, SDSL, SEC11A, SEC11C, SEC13, SEC14L1, SEC14L2, SEC14L3, SEC14L4, SEC14L5, SEC14L6, SEC16A,
SEC16B, SEC22A, SEC22B, SEC22C, SEC23A, SEC23B, SEC23IP, SEC24A, SEC24B, SEC24C, SEC24D, SEC31A, SEC31B, SEC61A1, SEC61A2, SEC61B, SEC61G, SEC62, SEC63, SECISBP2, SECISBP2L, SECTM1, SEH1L, SEL1L, SEL1L2,
SEL1L3, SELE, SELENBP1, SELENOF, SELENOH, SELENOI, SELENOK, SELENOM, SELENON, SELENOO, SELENOP, SELENOS, SELENOT, SELENOV, SELENOW, SELL, SELP, SELPLG, SEM1, SEMA3A, SEMA3B, SEMA3C, SEMA3D, SEMA3E, SEMA3F,
SEMA3G, SEMA4A, SEMA4B, SEMA4C, SEMA4D, SEMA4F, SEMA4G, SEMA5A, SEMA5B, SEMA6A, SEMA6C, SEMA6D, SEMA7A, SEMG2, SENP1, SENP2, SENP3, SENP3-EIF4A1, SENP5, SENP6, SENP7, SENP8, SEPHS1, SEPHS2, SEPSECS,
SEPTIN1, SEPTIN10, SEPTIN11, SEPTIN12, SEPTIN14, SEPTIN2, SEPTIN4, SEPTIN5, SEPTIN7, SEPTIN8, SEPTIN9, SERAC1, SERBP1, SERF2, SERGEF, SERHL2, SERINC1, SERINC2, SERINC3, SERINC4, SERINC5, SERP1, SERP2, SERPINA1, SERPINA11,
SERPINA3, SERPINA4, SERPINA5, SERPINA6, SERPINB1, SERPINB10, SERPINB13, SERPINB2, SERPINB5, SERPINB6, SERPINB7, SERPINB8, SERPINB9, SERPIND1, SERPINE1, SERPINE2, SERPINF1, SERPING1, SERPINH1, SERPINI1, SERTAD1, SERTAD2, SERTAD3, SERTAD4, SERTM1,
SESN1, SESN2, SESN3, SESTD1, SET, SETBP1, SETD1A, SETD1B, SETD2, SETD3, SETD4, SETD5, SETD6, SETD7, SETD9, SETDB1, SETDB2, SETMAR, SETX, SEZ6, SEZ6L, SEZ6L2, SF1, SF3A1, SF3A2,
SF3A3, SF3B1, SF3B2, SF3B3, SF3B4, SF3B5, SF3B6, SFI1, SFMBT1, SFMBT2, SFN, SFPQ, SFR1, SFRP1, SFRP4, SFRP5, SFSWAP, SFT2D1, SFT2D2, SFT2D3, SFTA2, SFTA3, SFTPA1, SFTPA2, SFTPB,
SFTPC, SFTPD, SFXN1, SFXN2, SFXN3, SFXN4, SFXN5, SGCA, SGCB, SGCD, SGCE, SGF29, SGIP1, SGK1, SGK2, SGK3, SGMS1, SGMS2, SGO1, SGO2, SGPL1, SGPP1, SGPP2, SGSH, SGSM1,
SGSM2, SGSM3, SGTA, SGTB, SH2B1, SH2B2, SH2B3, SH2D2A, SH2D3A, SH2D3C, SH2D4A, SH2D4B, SH2D5, SH2D6, SH2D7, SH3BGR, SH3BGRL, SH3BGRL2, SH3BGRL3, SH3BP1, SH3BP2, SH3BP4, SH3BP5, SH3BP5L, SH3D19,
SH3GL1, SH3GL2, SH3GL3, SH3GLB1, SH3GLB2, SH3KBP1, SH3PXD2A, SH3PXD2B, SH3RF1, SH3RF2, SH3RF3, SH3TC1, SH3TC2, SH3YL1, SHANK1, SHANK2, SHANK3, SHARPIN, SHB, SHBG, SHC1, SHC2, SHC3, SHC4, SHCBP1,
SHCBP1L, SHE, SHF, SHFL, SHH, SHISA2, SHISA3, SHISA4, SHISA5, SHISA7, SHISA9, SHISAL1, SHISAL2B, SHKBP1, SHLD1, SHLD2, SHLD3, SHMT1, SHMT2, SHOC1, SHOC2, SHOX, SHOX2, SHPK, SHPRH,
SHQ1, SHROOM1, SHROOM2, SHROOM3, SHTN1, SI, SIAE, SIAH1, SIAH2, SIAH3, SIDT1, SIDT2, SIGIRR, SIGLEC1, SIGLEC11, SIGLEC15, SIGLEC7, SIGLEC9, SIGLECL1, SIGMAR1, SIK2, SIK3, SIKE1, SIL1, SIM2,
SIMC1, SIN3A, SIN3B, SINHCAF, SIPA1, SIPA1L1, SIPA1L2, SIPA1L3, SIRAL1, SIRAL2, SIRPA, SIRPB2, SIRPD, SIRPG, SIRT1, SIRT2, SIRT3, SIRT4, SIRT5, SIRT6, SIRT7, SIVA1, SIX1, SIX2, SIX3,
SIX4, SIX5, SKA1, SKA2, SKA3, SKAP1, SKAP2, SKI, SKIC2, SKIC3, SKIC8, SKIDA1, SKIL, SKOR1, SKP1, SKP2, SLA, SLA2, SLAIN1, SLAIN2, SLAMF1, SLAMF7, SLAMF8, SLAMF9, SLBP,
SLC10A1, SLC10A2, SLC10A3, SLC10A4, SLC10A6, SLC10A7, SLC11A1, SLC11A2, SLC12A1, SLC12A2, SLC12A3, SLC12A4, SLC12A5, SLC12A6, SLC12A7, SLC12A8, SLC12A9, SLC13A1, SLC13A2, SLC13A3, SLC13A4, SLC13A5, SLC14A1, SLC14A2, SLC15A1,
SLC15A2, SLC15A3, SLC15A4, SLC16A1, SLC16A10, SLC16A11, SLC16A12, SLC16A13, SLC16A2, SLC16A3, SLC16A4, SLC16A5, SLC16A6, SLC16A7, SLC16A9, SLC17A1, SLC17A2, SLC17A3, SLC17A5, SLC17A6, SLC17A7, SLC17A8, SLC17A9, SLC18A1, SLC18A2,
SLC18B1, SLC19A1, SLC19A2, SLC19A3, SLC19A4P, SLC1A1, SLC1A2, SLC1A3, SLC1A4, SLC1A5, SLC1A7, SLC20A1, SLC20A2, SLC22A10, SLC22A13, SLC22A14, SLC22A15, SLC22A16, SLC22A17, SLC22A2, SLC22A23, SLC22A3, SLC22A31, SLC22A4, SLC22A5,
SLC22A8, SLC23A1, SLC23A2, SLC23A3, SLC24A1, SLC24A3, SLC24A4, SLC25A1, SLC25A10, SLC25A11, SLC25A12, SLC25A13, SLC25A14, SLC25A15, SLC25A16, SLC25A17, SLC25A18, SLC25A19, SLC25A2, SLC25A20, SLC25A21, SLC25A22, SLC25A23, SLC25A24, SLC25A25,
SLC25A26, SLC25A27, SLC25A28, SLC25A29, SLC25A3, SLC25A30, SLC25A31, SLC25A32, SLC25A33, SLC25A34, SLC25A35, SLC25A36, SLC25A37, SLC25A38, SLC25A39, SLC25A4, SLC25A40, SLC25A42, SLC25A43, SLC25A44, SLC25A45, SLC25A46, SLC25A48, SLC25A5, SLC25A51,
SLC25A53, SLC25A6, SLC26A1, SLC26A11, SLC26A2, SLC26A4, SLC26A5, SLC26A6, SLC26A7, SLC26A8, SLC26A9, SLC27A1, SLC27A2, SLC27A3, SLC27A4, SLC27A5, SLC27A6, SLC28A3, SLC29A1, SLC29A2, SLC29A3, SLC29A4, SLC2A1, SLC2A10, SLC2A11,
SLC2A13, SLC2A14, SLC2A3, SLC2A4, SLC2A4RG, SLC2A5, SLC2A6, SLC2A7, SLC2A8, SLC2A9, SLC30A1, SLC30A10, SLC30A2, SLC30A3, SLC30A4, SLC30A5, SLC30A6, SLC30A7, SLC30A9, SLC31A1, SLC31A2, SLC33A1, SLC33A2, SLC34A1, SLC34A2,
SLC35A1, SLC35A2, SLC35A3, SLC35A4, SLC35A5, SLC35B1, SLC35B2, SLC35B3, SLC35B4, SLC35C1, SLC35D1, SLC35D2, SLC35D3, SLC35D4, SLC35E1, SLC35E2A, SLC35E2B, SLC35E3, SLC35E4, SLC35F2, SLC35F3, SLC35F4, SLC35F5, SLC35F6, SLC35G1,
SLC35G2, SLC35G4, SLC35G6, SLC35H1, SLC36A1, SLC36A3, SLC36A4, SLC37A1, SLC37A2, SLC37A3, SLC38A1, SLC38A10, SLC38A11, SLC38A12, SLC38A2, SLC38A4, SLC38A5, SLC38A6, SLC38A7, SLC38A8, SLC38A9, SLC39A1, SLC39A10, SLC39A11, SLC39A13,
SLC39A14, SLC39A2, SLC39A3, SLC39A4, SLC39A6, SLC39A7, SLC39A8, SLC39A9, SLC3A1, SLC3A2, SLC40A1, SLC41A1, SLC41A2, SLC41A3, SLC43A1, SLC43A2, SLC43A3, SLC44A1, SLC44A2, SLC44A3, SLC44A4, SLC44A5, SLC45A1, SLC45A3, SLC45A4,
SLC46A1, SLC46A2, SLC46A3, SLC47A1, SLC47A2, SLC48A1, SLC49A3, SLC49A4, SLC4A11, SLC4A1AP, SLC4A2, SLC4A3, SLC4A4, SLC4A5, SLC4A7, SLC4A8, SLC4A9, SLC50A1, SLC51B, SLC52A2, SLC52A3, SLC5A1, SLC5A11, SLC5A3, SLC5A5,
SLC5A6, SLC5A9, SLC60A1, SLC60A2, SLC61A1, SLC66A1, SLC66A1LP, SLC66A2, SLC66A3, SLC67A1, SLC67A1-AS, SLC67A2, SLC68A1, SLC6A11, SLC6A12, SLC6A13, SLC6A15, SLC6A16, SLC6A17, SLC6A18, SLC6A19, SLC6A20, SLC6A3, SLC6A4, SLC6A6,
SLC6A8, SLC6A9, SLC71A1, SLC71A2, SLC71A3P, SLC75A1, SLC7A1, SLC7A10, SLC7A11, SLC7A13, SLC7A2, SLC7A4, SLC7A5, SLC7A6, SLC7A6OS, SLC7A7, SLC7A8, SLC7A9, SLC8A2, SLC8A3, SLC8B1, SLC9A1, SLC9A2, SLC9A5, SLC9A6,
SLC9A7, SLC9A8, SLC9A9, SLC9B1, SLC9B2, SLC9C1, SLC9C2, SLC9D1, SLCO1A2, SLCO1B3, SLCO1B7, SLCO1C1, SLCO2B1, SLCO3A1, SLCO4A1, SLCO4C1, SLCO5A1, SLCO6A1, SLF1, SLF2, SLFN11, SLFN12, SLFN12L, SLFN13, SLFN5,
SLFNL1, SLIRP, SLIRP-OT1, SLIT1, SLIT2, SLIT3, SLITRK3, SLITRK5, SLITRK6, SLK, SLMAP, SLN, SLPI, SLTM, SLU7, SLURP2, SLX4, SLX4IP, SLX9, SMAD1, SMAD2, SMAD3, SMAD4, SMAD5, SMAD6,
SMAD7, SMAD9, SMAGP, SMAP1, SMAP2, SMARCA1, SMARCA2, SMARCA4, SMARCA5, SMARCAD1, SMARCAL1, SMARCB1, SMARCC1, SMARCC2, SMARCD1, SMARCD2, SMARCD3, SMARCE1, SMC1A, SMC1B, SMC2, SMC3, SMC4, SMC5, SMC6,
SMCHD1, SMCO1, SMCO2, SMCO4, SMCR8, SMDT1, SMG1, SMG5, SMG6, SMG7, SMG8, SMG9, SMIM1, SMIM10, SMIM10L1, SMIM10L2A, SMIM10L2B, SMIM12, SMIM13, SMIM14, SMIM15, SMIM17, SMIM18, SMIM19, SMIM2,
SMIM20, SMIM21, SMIM24, SMIM26, SMIM29, SMIM30, SMIM31, SMIM35, SMIM36, SMIM38, SMIM39, SMIM40, SMIM43, SMIM7, SMIM8, SMKR1, SMNDC1, SMO, SMOC1, SMOC2, SMOX, SMPD1, SMPD2, SMPD3, SMPD4,
SMPDL3A, SMPDL3B, SMS, SMTN, SMTNL2, SMU1, SMUG1, SMURF1, SMURF2, SMYD2, SMYD3, SMYD4, SMYD5, SNAI1, SNAI2, SNAI3, SNAP23, SNAP25, SNAP29, SNAP47, SNAP91, SNAPC1, SNAPC2, SNAPC3, SNAPC4,
SNAPC5, SNAPIN, SNCA, SNCAIP, SNCB, SNCG, SND1, SNED1, SNF8, SNIP1, SNN, SNORC, SNPH, SNRK, SNRNP200, SNRNP25, SNRNP27, SNRNP35, SNRNP40, SNRNP48, SNRNP70, SNRPA, SNRPA1, SNRPB, SNRPB2,
SNRPC, SNRPD1, SNRPD2, SNRPD3, SNRPE, SNRPF, SNRPG, SNRPN, SNTA1, SNTB1, SNTB2, SNTG1, SNTG2, SNU13, SNUPN, SNURF, SNX1, SNX10, SNX11, SNX12, SNX13, SNX14, SNX15, SNX16, SNX17,
SNX18, SNX19, SNX2, SNX20, SNX21, SNX22, SNX24, SNX25, SNX27, SNX29, SNX3, SNX30, SNX31, SNX32, SNX33, SNX4, SNX5, SNX6, SNX7, SNX8, SNX9, SOAT1, SOAT2, SOBP, SOCS1,
SOCS2, SOCS3, SOCS4, SOCS5, SOCS6, SOCS7, SOD1, SOD2, SOD3, SOHLH2, SON, SORBS1, SORBS2, SORBS3, SORCS1, SORCS2, SORD, SORL1, SORT1, SOS1, SOS2, SOST, SOSTDC1, SOWAHA, SOWAHB,
SOWAHC, SOX12, SOX13, SOX15, SOX17, SOX18, SOX2, SOX21, SOX5, SOX6, SOX7, SOX8, SOX9, SP1, SP100, SP110, SP140, SP140L, SP2, SP3, SP4, SP5, SP6, SP7, SP8,
SP9, SPA17, SPAAR, SPACA5, SPACA6, SPACA7, SPACA9, SPACDR, SPAG1, SPAG16, SPAG17, SPAG4, SPAG5, SPAG6, SPAG7, SPAG8, SPAG9, SPANXB1, SPARC, SPARCL1, SPART, SPAST, SPATA1, SPATA12, SPATA13,
SPATA16, SPATA17, SPATA18, SPATA2, SPATA20, SPATA24, SPATA2L, SPATA3, SPATA31E1, SPATA31F1, SPATA31G1, SPATA31H1, SPATA32, SPATA33, SPATA4, SPATA6, SPATA6L, SPATA7, SPATC1, SPATC1L, SPATS2, SPATS2L, SPC24, SPC25, SPCS1,
SPCS2, SPCS3, SPDEF, SPDL1, SPDYA, SPECC1, SPECC1L, SPEF1, SPEF2, SPEG, SPEM3, SPEN, SPESP1, SPG11, SPG21, SPG7, SPHK1, SPHK2, SPI1, SPIB, SPICE1, SPIDR, SPIN1, SPIN2B, SPIN3,
SPIN4, SPINDOC, SPINK13, SPINK4, SPINK5, SPINK6, SPINK7, SPINT1, SPINT2, SPINT3, SPIRE1, SPIRE2, SPMAP2, SPMAP2L, SPMIP1, SPMIP10, SPMIP3, SPMIP4, SPMIP8, SPN, SPNS1, SPNS2, SPNS3, SPO11, SPOCD1
